# PMC3092277__F1

Organism: Homo sapiens
Source: Harmonizome dataset PFOCR Pathway Figure Associations 2023
Set type: pathway

Hippo signaling network in mammals (Pathway Figure Optical Character Recognition, )

Genes (8):
LATS1, AMOT, CCN2, MST1, SAV1, LATS2, RASSF6, NF2

Study: PMC3092277
Link: https://pfocr.wikipathways.org/figures/PMC3092277__F1.html
